Organism: Mus musculus
Source: miEAA, GO Annotations indirect mature

microRNAs (1):
mmu-miR-125b-1-3p

microRNA set: atrial cardiac muscle cell development (GO:0055014)
